microRNA set: CPNE7
Species: Homo sapiens
Database: miEAA, miRTarBase mature

microRNAs (1):
hsa-miR-214-3p
